GO term: negative regulation of protein ubiquitination
Species: Homo sapiens
Database: Gene Ontology annotations
Description: Any process that stops, prevents, or reduces the frequency, rate or extent of the addition of ubiquitin groups to a protein.
Identifier: GO:0031397
Synonyms: down regulation of protein ubiquitination; down-regulation of protein ubiquitination; downregulation of protein ubiquitination
Parent terms: is a regulation of protein ubiquitination; is a negative regulation of protein modification by small protein conjugation or removal
Regulates: negatively regulates protein ubiquitination
Child terms with annotated genes: negative regulation of ubiquitin-protein transferase activity (6); negative regulation of protein polyubiquitination (9); negative regulation of protein autoubiquitination (2)
Aspect: biological process
Evidence codes: IBA biological aspect of ancestor; IDA direct assay; IEA electronic annotation; IMP mutant phenotype; ISS sequence or structural similarity

Genes annotated directly (46):
- ADGRB1 (adhesion G protein-coupled receptor B1): involved in, ISS; IEA
- AKT1 (AKT serine/threonine kinase 1): involved in, IMP (has input STUB1; part of negative regulation of protein binding) PMID:18292230
- BAG2 (BAG cochaperone 2): involved in, IDA (has input PINK1; part of protein stabilization) PMID:24383081; IDA (has input ATXN3) PMID:25006867; IEA; ISS (has input MAPT) PMID:19228967
- BAG5 (BAG cochaperone 5): involved in, IMP (has input PINK1) PMID:24475098; IDA (has input ATXN3) PMID:25006867; IBA; IEA; 1 more
- BEX3 (brain expressed X-linked 3): involved in, ISS; IEA
- CAMLG (calcium modulating ligand): involved in, IMP PMID:20553626
- CAV1 (caveolin 1): involved in, IMP PMID:22277751; IEA
- CDK1 (cyclin dependent kinase 1): involved in, IDA PMID:40440427
- CEP78 (centrosomal protein 78): involved in, IDA PMID:28242748; IDA PMID:34259627
- CRY1 (cryptochrome circadian regulator 1): involved in, ISS; IEA
- DNAJA1 (DnaJ heat shock protein family (Hsp40) member A1): involved in, IDA (has input GPR37) PMID:12150907
- GNL3L (G protein nucleolar 3 like): involved in, IMP (has input TERF1) PMID:19487455
- GTPBP4 (GTP binding protein 4): involved in, IDA PMID:17210637
- HDAC8 (histone deacetylase 8): involved in, IDA (has input SMG5) PMID:16809764
- HSPA1A (heat shock protein family A (Hsp70) member 1A): involved in, IDA (has input GPR37) PMID:12150907; IEA
- HSPA1B (heat shock protein family A (Hsp70) member 1B): involved in, IDA PMID:12150907; IEA
- ISG15 (ISG15 ubiquitin like modifier): involved in, IDA PMID:18305167
- IVNS1ABP (influenza virus NS1A binding protein): involved in, IMP PMID:25619834
- KLHL40 (kelch like family member 40): involved in, IBA
- MARCHF6-DT (MARCHF6 divergent transcript): involved in, IDA PMID:35219381
- MINAR1 (membrane integral NOTCH2 associated receptor 1): involved in, IMP PMID:30080879; IEA
- MIR101-1 (microRNA 101-1): involved in, IDA (occurs in endothelial cell of umbilical vein; has input CUL3) PMID:24844779
- N4BP1 (NEDD4 binding protein 1): involved in, ISS; IBA; IEA
- NXN (nucleoredoxin): involved in, ISS; IBA; IEA
- OGT (O-linked N-acetylglucosamine (GlcNAc) transferase): involved in, IMP (has input KMT2E) PMID:26678539; ISS; IEA
- PARK7 (Parkinsonism associated deglycase): acts upstream of, IDA (has input NFE2L2; part of negative regulation of proteasomal ubiquitin-dependent protein catabolic process) PMID:17015834 | involved in, IDA (has input HIF1A; has input VHL) PMID:24899725; IEA
- PINX1 (PIN2 (TERF1) interacting telomerase inhibitor 1): involved in, IMP (has input TERF1) PMID:24415760
- PRKCE (protein kinase C epsilon): involved in, IEA
- PRKCG (protein kinase C gamma): involved in, IDA PMID:15808853; IEA
- PRMT3 (protein arginine methyltransferase 3): involved in, IDA (has input RPS2) PMID:18573314
- RPS3 (ribosomal protein S3): involved in, IDA (has input MDM2) PMID:19656744
- SENP2 (SUMO specific peptidase 2): involved in, IDA PMID:22028379
- SH3RF2 (SH3 domain containing ring finger 2): involved in, IMP PMID:24130170
- SIRT7 (sirtuin 7): involved in, IDA PMID:28886238
- SPOPL (speckle type BTB/POZ protein like): involved in, IMP PMID:22632832
- SPRY2 (sprouty RTK signaling antagonist 2): involved in, IDA PMID:17974561
- SQSTM1 (sequestosome 1): involved in, IDA PMID:20452972; IEA
- SVBP (small vasohibin binding protein): acts upstream of or within, IDA PMID:20736312 | involved in, IBA
- TNFAIP3 (TNF alpha induced protein 3): involved in, IDA PMID:20392859
- TSPO (translocator protein): involved in, IEA
- U2AF2 (U2 small nuclear RNA auxiliary factor 2): involved in, IDA (has input TERF1) PMID:24389012; IMP (has input TERF1) PMID:24389012
- UBXN1 (UBX domain protein 1): involved in, IDA PMID:20351172; IBA
- UFL1 (UFM1 specific ligase 1): involved in, IDA PMID:20164180
- USP4 (ubiquitin specific peptidase 4): involved in, IMP PMID:16472766
- VPS28 (VPS28 subunit of ESCRT-I): involved in, IDA PMID:18077552
- WNK1 (WNK lysine deficient protein kinase 1): involved in, IDA (has input EMC2) PMID:33964204

Genes annotated directly: involved in, ISS (5):
BEX1, BEX2, BEX4, CHP1, PER2

Further genes annotated to more specific terms (17):
- CEP63 (centrosomal protein 63)
- ABL1 (ABL proto-oncogene 1, non-receptor tyrosine kinase)
- TAF1 (TATA-box binding protein associated factor 1)
- PARP10 (poly(ADP-ribose) polymerase family member 10)
- GPS2 (G protein pathway suppressor 2)
- TTC36 (tetratricopeptide repeat domain 36)
- DTX3L (deltex E3 ubiquitin ligase 3L)
- PLAA (phospholipase A2 activating protein)
- TRIM44 (TRIM family member 44)
- FBXO5 (F-box protein 5)
- MARCHF7 (membrane associated ring-CH-type finger 7)
- PPIA (peptidylprolyl isomerase A)
- MIR138-1 (microRNA 138-1)
- USP44 (ubiquitin specific peptidase 44)
- STK33 (serine/threonine kinase 33)
- MAD2L1 (mitotic arrest deficient 2 like 1)
- MAD2L2 (mitotic arrest deficient 2 like 2)
